Organism: Homo sapiens
Source: miEAA, miRBase Seed family mature

microRNAs (2):
hsa-miR-204-3p hsa-miR-4646-5p

microRNA set: CUGGGAA
